GO term: COPII-coated vesicle budding
Species: Drosophila melanogaster
Database: Gene Ontology annotations
Description: The evagination of an endoplasmic reticulum membrane, resulting in formation of a COPII-coated vesicle.
Identifier: GO:0090114
Parent terms: is a vesicle budding from membrane; part of endoplasmic reticulum to Golgi vesicle-mediated transport
Child terms with annotated genes: COPII vesicle coat assembly (3); COPII-coated vesicle cargo loading (4)
Aspect: biological process
Evidence codes: IBA biological aspect of ancestor; IEA electronic annotation; ISS sequence or structural similarity

Genes annotated directly (3):
- Sec13 (Secretory 13): involved in, ISS; IBA
- Sec23 (Secretory 23): involved in, IEA
- Sec31 (Secretory 31): involved in, ISS

Further genes annotated to more specific terms (4):
Sar1, Sec16, Sec24AB, Sec24CD
